aldose reductase (NADPH) activity
Danio rerio, Gene Ontology annotations

Catalysis of the reaction: an alditol + NADP+ = an aldose + NADPH + H+.

Identifier: GO:0004032
Synonyms: alditol:NADP+ 1-oxidoreductase activity
Parent terms: is a alcohol dehydrogenase (NADP+) activity
Aspect: molecular function
Evidence codes: IBA biological aspect of ancestor

Genes annotated directly (3):
- zgc:110366 (zgc:110366): enables, IBA
- akr1a1b (aldo-keto reductase family 1, member A1b (aldehyde reductase)): enables, IBA
- akr1a1a (aldo-keto reductase family 1, member A1a (aldehyde reductase)): enables, IBA
